# lipoyltransferase activity

Organism: Saccharomyces cerevisiae S288C
Source: Gene Ontology annotations
Aspect: molecular function
Evidence codes: IBA biological aspect of ancestor

Catalysis of the reaction: (R)-lipoyl-5'-AMP + L-lysyl-[lipoyl-carrier protein] = (R)-N6-lipoyl-L-lysyl-[lipoyl-carrier protein] + AMP + 2 H+.

Genes annotated directly (1):
- AIM22 (putative lipoate--protein ligase): enables, IBA

Identifier: GO:0017118
Parent terms: is a acyltransferase activity, transferring groups other than amino-acyl groups
